Organism: Homo sapiens
Source: DisGeNET, all sources
Class: Disease or Syndrome

Score below 0.1, mostly text-mined (30):
HMOX1 SELL SELP THBS1 CRISP2 SPZ1 PRSS55 CRP EDN1 CXCL1 GSTM1 HLA-DRB1 CXCR2 ITGA2B LGALS3 MTHFR PGF CX3CL1 SELE SOD2 TERT THBS2 VWF ADAMTS13 PLA2G15
ACSS2 ACCS RBM45 OR10A4 RN7SL263P

Disease: Vaso-Occlusive Crisis
UMLS: C0750151
